Decreased circulating luteinizing hormone level
Homo sapiens, Human Phenotype Ontology gene annotations

A reduction in the circulating level of luteinizing hormone (LH).

Identifier: HP:0030344
Synonyms: Decreased circulating luteinising hormone level
Parent terms: is a Decreased circulating gonadotropin concentration; is a Abnormal circulating luteinizing hormone concentration

Genes with this phenotype in their diseases (34):
- FEZF1 (FEZ family zinc finger 1): hypogonadotropic hypogonadism 22 with or without anosmia (OMIM:616030, 4/4)
- LGR4 (leucine rich repeat containing G protein-coupled receptor 4): delayed puberty, self-limited (OMIM:619613)
- SMARCE1 (SWI/SNF related BAF chromatin remodeling complex subunit E1): Meningioma (ORPHA:2495, frequent)
- POU1F1 (POU class 1 homeobox 1): Hypothyroidism due to deficient transcription factors involved in pituitary development or function (ORPHA:226307, occasional)
- SEMA3A (semaphorin 3A): hypogonadotropic hypogonadism 16 with or without anosmia (OMIM:614897, 3/3)
- PIK3CA (phosphatidylinositol-4,5-bisphosphate 3-kinase catalytic subunit alpha): Meningioma (ORPHA:2495, frequent)
- PNPLA6 (patatin like domain 6, lysophospholipase): Boucher-Neuhauser syndrome (OMIM:215470, 1/1)
- SMO (smoothened, frizzled class receptor): Meningioma (ORPHA:2495, frequent)
- PDGFB (platelet derived growth factor subunit B): Meningioma (ORPHA:2495, frequent)
- LHB (luteinizing hormone subunit beta): hypogonadotropic hypogonadism 23 with or without anosmia (OMIM:228300, 3/3)
- ROBO1 (roundabout guidance receptor 1): pituitary hormone deficiency, combined or isolated, 8 (OMIM:620303, 1/5)
- OTX2 (orthodenticle homeobox 2): pituitary hormone deficiency, combined, 6 (OMIM:613986, 1/2)
- PRDM13 (PR/SET domain 13): cerebellar dysfunction, impaired intellectual development, and hypogonadotropic hypogonadism (OMIM:619761, 3/3)
- TERT (telomerase reverse transcriptase): Meningioma (ORPHA:2495, frequent)
- LHX4 (LIM homeobox 4): Hypothyroidism due to deficient transcription factors involved in pituitary development or function (ORPHA:226307, occasional)
- DMXL2 (Dmx like 2): Polyendocrine-polyneuropathy syndrome (ORPHA:453533, frequent)
- BAP1 (BRCA1 associated deubiquitinase 1): Meningioma (ORPHA:2495, frequent)
- KISS1R (KISS1 receptor): hypogonadotropic hypogonadism 8 with or without anosmia (OMIM:614837, 6/6)
- NR0B1 (nuclear receptor subfamily 0 group B member 1): X-linked adrenal hypoplasia congenita (ORPHA:95702, frequent)
- SUFU (SUFU negative regulator of hedgehog signaling): Meningioma (ORPHA:2495, frequent)
- MANF (mesencephalic astrocyte derived neurotrophic factor): diabetes, deafness, developmental delay, and short stature syndrome (OMIM:620651, 1/2)
- AKT1 (AKT serine/threonine kinase 1): Meningioma (ORPHA:2495, frequent)
- ANOS1 (anosmin 1): hypogonadotropic hypogonadism 1 with or without anosmia (OMIM:308700, 20/20)
- GLI2 (GLI family zinc finger 2): postaxial polydactyly-anterior pituitary anomalies-facial dysmorphism syndrome (OMIM:615849, 1/3)
- HESX1 (HESX homeobox 1): Hypothyroidism due to deficient transcription factors involved in pituitary development or function (ORPHA:226307, occasional)
- PROP1 (PROP paired-like homeobox 1): pituitary hormone deficiency, combined, 2 (OMIM:262600, 4/4); Hypothyroidism due to deficient transcription factors involved in pituitary development or function (ORPHA:226307, occasional)
- NHLH2 (nescient helix-loop-helix 2): hypogonadotropic hypogonadism 27 without anosmia (OMIM:619755, 1/1)
- NF2 (NF2, moesin-ezrin-radixin like (MERLIN) tumor suppressor): Meningioma (ORPHA:2495, frequent)
- SMARCB1 (SWI/SNF related BAF chromatin remodeling complex subunit B1): Meningioma (ORPHA:2495, frequent)
- TAC3 (tachykinin precursor 3): hypogonadotropic hypogonadism 10 with or without anosmia (OMIM:614839, 8/8)
- LHX3 (LIM homeobox 3): Hypothyroidism due to deficient transcription factors involved in pituitary development or function (ORPHA:226307, occasional)
- KISS1 (KiSS-1 metastasis suppressor): hypogonadotropic hypogonadism 13 with or without anosmia (OMIM:614842, 4/4)
- ZRSR2 (zinc finger CCCH-type, RNA binding motif and serine/arginine rich 2): orofaciodigital syndrome 21 (OMIM:301132, 2/7)
- TRAF7 (TNF receptor associated factor 7): Meningioma (ORPHA:2495, frequent)
